Kinase: MAP3K1 (mitogen-activated protein kinase kinase kinase 1)
Species: Homo sapiens
Database: KEA3, Cheng.PPI library
Content: binding partners compiled by Cheng and colleagues

Interacting proteins (125):
ACTG1, ACTN1, AIFM1, ALK, ARRB1, ARRB2, AXIN1, BAG2, BAG5, BCL7B, BRAF, CAD, CALM1, CCT3, CCT4, CCT5, CCT6A, CCT8, CDC37, CHUK, DCAF7, DDB1, DHX9, DNAJA1, DNAJA3,
DTX1, DVL2, EEF1A2, EPPK1, ESR1, FASN, FKBP5, FLNA, FLNB, GEMIN4, GLUD1, GRB2, H4C1, HADHA, HADHB, HNRNPM, HSP90AA1, HSP90AB1, HSPA1L, HSPA5, HSPA6, HSPA8, HSPA9, HSPBP1, HSPH1,
IKBKB, IRS4, LGALS3BP, MAP2K1, MAP2K4, MAP2K7, MAP4K2, MAP4K4, MAPK1, MAPK8, MAPK8IP3, MAPK9, MYH10, MYLK2, MYO1D, NOP2, NPM1, NUCLEOLIN, RAF1, RCN2, RHOA, RPL10, RPL10A, RPL13, RPL14,
RPL18, RPL24, RPL3, RPL30, RPL35, RPL35A, RPL37A, RPL4, RPL7, RPLP2, RPS11, RPS13, RPS14, RPS16, RPS23, RPS27, RPS27L, RPS4X, RPS6, RPS8, RPS9, RUVBL2, SLC1A5, SLC25A5, SLC25A6,
SNRPF, SRY, SSR4, TCP1, TIMM50, TRAF2, TUBA1A, TUBA3C, TUBB, TUBB2B, TUBB4A, TUBB6, TUBB8, UBB, UBE2D1, UBE2D2, UBE2D3, UBE2D4, UBE2E1, UBE2I, UBE2L6, UBE2W, USP9X, VIM, YWHAE
